increased taurine level
Mus musculus, Mouse Genome Informatics, Mammalian Phenotype annotations of single-gene genotypes

increase in the amount of taurine, an amino sulfonic acid that is the 2-amino derivative of ethanesulfonic acid; taurine is a naturally occurring amino acid derived from methionine and cysteine metabolism

Identifier: MP:0030635
Parent terms: is a increased amino acid level; is a abnormal taurine level
Child terms with annotated genes: taurinuria (1)

Genes whose perturbation gives this phenotype (5):
- Htt (huntingtin): Htt<tm2Detl>/Htt<+> PMID:25609071
- Dclk3 (doublecortin-like kinase 3): Dclk3<tm1.2Geno>/Dclk3<tm1.2Geno> PMID:39908340
- Slc25a12 (solute carrier family 25 (mitochondrial carrier, Aralar), member 12): Slc25a12<Gt(OST123999)Lex>/Slc25a12<Gt(OST123999)Lex> PMID:28429368
- Slc6a13 (solute carrier family 6 (neurotransmitter transporter, GABA), member 13): Slc6a13<tm1.2Ncd>/Slc6a13<tm1.2Ncd> PMID:22896705
- Cacna1a (calcium channel, voltage-dependent, P/Q type, alpha 1A subunit): Cacna1a<tg-rol>/Cacna1a<tg-rol> PMID:6167317

Further genes annotated to more specific terms (1):
- Mocs1 (molybdenum cofactor synthesis 1)
